# inositol-1,3,4,5,6-pentakisphosphate 2-kinase activity

Organism: Saccharomyces cerevisiae S288C
Source: Gene Ontology annotations
Aspect: molecular function
Evidence codes: IBA biological aspect of ancestor; IDA direct assay; IEA electronic annotation; IMP mutant phenotype; RCA reviewed computational analysis

Catalysis of the reaction: 1D-myo-inositol 1,3,4,5,6-pentakisphosphate + ATP = 1D-myo-inositol hexakisphosphate + ADP + H+.

Genes annotated directly (1):
- IPK1 (inositol pentakisphosphate 2-kinase): enables, IDA PMID:10960485; IMP PMID:10960485; IEA; IBA; 1 more

Identifier: GO:0035299
Synonyms: inositol pentakisphosphate 2-kinase activity
Parent terms: is a inositol pentakisphosphate kinase activity
